Organism: Sus scrofa
Source: Gene Ontology annotations
Aspect: molecular function
Evidence codes: IEA electronic annotation

Genes annotated directly (1):
- DTX3L: enables, IEA

Further genes annotated to more specific terms (7):
PHF7, UBR2, G2E3, RNF20, UHRF1, MSL2, HLTF

GO term: histone ubiquitin ligase activity
Catalysis of the transfer of ubiquitin to a histone substrate.
Identifier: GO:0140852
Parent terms: is a ubiquitin protein ligase activity; is a histone modifying activity
Child terms with annotated genes: histone H2A ubiquitin ligase activity (1); histone H2B ubiquitin ligase activity (2); histone H3 ubiquitin ligase activity (4); histone H4 ubiquitin ligase activity (1)
